Gene list: H3K4me3 astrocyte of the spinal cord hg19
Species: Homo sapiens
Database: Enrichr library ENCODE Histone Modifications 2015
Set type: genes marked by a histone modification in a cell type, from ChIP-seq
Resource: http://genome.ucsc.edu/ENCODE/downloads.html

Genes (1965):
A1BG, AADAT, AAK1, AASS, ABCB8, ABCE1, ABCG2, ABCG4, ABHD1, ABHD14A, ABHD14A-ACY1, ABHD6, ABTB1, ACADL, ACIN1, ACOT1, ACOT12, ACOT7, ACOX1, ACP7, ACSS3, ACTA2, ACTRT3, ACVR2B, ACVRL1,
ADAMTS17, ADAMTS7, ADAMTS8, ADAT3, ADCY8, ADGB, ADGRA3, ADGRF3, ADGRV1, ADIPOR1, ADM2, ADNP2, ADORA2B, ADPRH, ADRA1B, AFG3L1P, AGBL5, AGFG1, AGPAT5, AGTR1, AHCYL2, AHSA1, AIFM2, AIMP2, AKAP13,
AKAP8, AKR1B1, ALDH16A1, ALDH1A3, ALDH1L1, ALDOC, ALG9, ALKBH5, ALKBH7, AMOT, ANKEF1, ANKRD11, ANKRD18A, ANKRD18B, ANKRD27, ANKRD36BP2, ANKRD53, ANO5, ANOS1, ANTKMT, AOX1, AP1S3, AP4S1, AP5B1, AP5S1,
APBB1, APH1A, APIP, APLN, APOBEC3B, APOLD1, APOM, APP, AR, ARFGAP2, ARFGEF1, ARHGAP11A, ARHGAP11B, ARHGAP20, ARHGAP29, ARHGAP31, ARHGEF11, ARHGEF17, ARHGEF26-AS1, ARID1A, ARID2, ARID5B, ARIH1, ARIH2, ARIH2OS,
ARMC6, ARPP19, ARSD, ART5, AS3MT, ASTN2, ASXL1, ASXL3, ATG4C, ATOSA, ATP10D, ATP6AP2, ATXN2, ATXN7, AUTS2, B3GAT2, B3GNT7, B4GALNT4, B9D1, BAALC-AS2, BAHD1, BAIAP2, BAZ1B, BCAP29, BCL10,
BCL11A, BCL2L12, BCL3, BCO1, BCR, BEND5, BHMT2, BID, BIRC3, BMP1, BMP2, BMP8A, BMPR2, BOC, BOD1L1, BOK, BPHL, BPTF, BRPF3, BRSK1, BRWD1, BRWD3, BSG, BYSL, C11ORF48,
C11orf91, C17orf107, C17orf75, C19orf33, C1orf220, C1orf35, C1orf53, C1orf54, C1QTNF1, C1R, C1RL-AS1, C2CD5, C3orf80, C5orf24, CA12, CA13, CA2, CA5B, CA8, CABCOCO1, CACNB4, CACYBP, CALCOCO2, CALCRL, CAMK1D,
CAPN1, CAPN15, CAPS2, CARD10, CARD8-AS1, CASP9, CASZ1, CAV2, CBLL1, CBR3, CBS, CBX3, CBX5, CCDC102B, CCDC117, CCDC134, CCDC138, CCDC142, CCDC169, CCDC169-SOHLH2, CCDC22, CCDC28A, CCDC28B, CCDC61, CCDC63,
CCDC90B, CCDC97, CCNI, CCNI2, CCNJ, CCNT1, CCS, CCZ1B, CD2AP, CD302, CD40, CD55, CDC123, CDC25A, CDCA2, CDH10, CDH9, CDIPT, CDK11A, CDK11B, CDK13, CDK2AP1, CDK2AP2, CDK5R1, CDK8,
CDNF, CDON, CDT1, CDYL2, CENPBD1P, CENPO, CENPT, CEP164, CEP41, CEP63, CEP68, CEP97, CEPT1, CERCAM, CERS2, CERS5, CERT1, CFAP206, CFAP20DC, CFAP47, CFAP53, CFAP69, CFAP77, CFL1P1, CGREF1,
CHAF1B, CHCHD10, CHCHD6, CHD3, CHMP4A, CHORDC1, CHPF, CHRDL1, CHRNA5, CHST6, CHSY1, CIART, CIDECP1, CIMIP5, CIMIP6, CITED4, CKAP4, CLHC1, CLMP, CLN5, CLSPN, CLTC, CLUHP3, CLVS2, CMTM6,
CMTM7, CMTM8, CNNM2, CNOT9, CNPY2, CNPY3, CNTN5, CNTNAP1, CNTNAP2, COL1A2, COL21A1, COL24A1, COL25A1, COL6A4P1, COL7A1, COL8A1, COLGALT2, COPA, COPG2, COPS8, COQ3, COQ6, CORO1A, CORO1B, CORO2B,
CORO7, CORO7-PAM16, COX15, COXFA4L3, CPE, CPEB2, CPOX, CPS1, CPSF3, CPT1C, CR1L, CRABP2, CRAMP1, CREB3L1, CRELD1, CRIP3, CRLS1, CRY1, CRY2, CRYGD, CRYGN, CRYZ, CSAD, CSRP1, CSTB,
CT62, CTBP1-DT, CTBP2, CTDNEP1, CTDSP2, CTDSPL2, CTF1, CTNNA1, CTNNAL1, CTNND2, CTXN2, CUL3, CUL5, CXCL1, CXCL14, CXCL2, CXCR4, CXXC1, CXXC4, CYB5D1, CYB5D2, CYB5R2, CYFIP2, CYLD, CYP39A1,
CYP46A1, CYP7B1, CYRIB, CYTH1, DAB1, DACH1, DAGLA, DANCR, DAPK1, DARS2, DAW1, DBF4, DBIL5P, DCAF1, DCAF13, DCAF6, DCC, DCLK2, DCPS, DCXR, DDX1, DDX11, DELE1, DENND10P1, DENND1B,
DEPDC7, DERA, DERL3, DGCR8, DGKD, DGKG, DGKH, DHDH, DHFR2, DHRS4L1, DICER1, DIPK1A, DIPK2A, DIS3, DIS3L, DIS3L2, DISC1, DISP3, DKK1, DLD, DLG1, DLG4, DLGAP1-AS1, DLST, DLX6,
DMC1, DNAAF11, DNAAF19, DNAH10, DNAH12, DNAH14, DNAH8, DNAI1, DNAJB12, DNAJC14, DNAJC28, DNAJC6, DNAJC7, DNPH1, DOCK1, DOCK2, DOCK8, DONSON, DORIP1, DPH6, DPYSL2, DR1, DRAM1, DRC1, DRC11,
DRC7, DRC8, DSCAM, DSG2, DTWD2, DTX3, DUSP19, DUSP2, DVL1, DYDC2, DYNC1I1, DYNC2I2, DYRK1A, E2F2, E2F6, ECHDC1, ECI1, ECT2L, EDF1, EFHD1, EFNB2, EFNB3, EFS, EGLN3, EGR4,
EIF1AX, EIF2B5, EIF2S2, EIF3F, EIF3L, EIF4E1B, EIF4G3, ELAVL2, ELF4, ELL3, ELMOD1, ELOVL6, ELP1, ELP6, EMB, EME2, EML1, EML5, ENDOG, ENKD1, ENKUR, ENO2, ENO4, ENOSF1, ENOX1,
ENPEP, EOGT, EPB41L3, EPB41L4A, EPC2, EPHA5, EPM2A, EPOP, ERAP1, ERC2, ERCC1, EREG, ERMP1, ERN1, ERVK13-1, ESM1, ESPL1, ESRRA, ETS1, EVC, EXOC4, EXOSC6, EXOSC8, EXTL1, F10,
FAABTP, FABP5P3, FAHD2A, FAHD2B, FAM117A, FAM117B, FAM168B, FAM169A, FAM171A1, FAM174A, FAM185A, FAM219B, FAM222A, FAM47E-STBD1, FAM76B, FAM86B1, FAM91A1, FANCE, FANCG, FAS-AS1, FASTKD2, FAXC, FBN2, FBRSL1, FBXL13,
FBXL15, FBXL19, FBXL8, FBXO11, FBXO25, FBXO30, FBXW11, FBXW7, FCHO1, FDXACB1, FEM1A, FER1L5, FGF13, FGF2, FGFR4, FHIP1A, FIBCD1, FIRRM, FJX1, FLJ36777, FLRT2, FLT1, FLT3LG, FMC1, FMNL1,
FMNL2, FMO4, FMO5, FMR1, FOCAD, FOSL1, FOXA1, FOXN2, FOXO4, FOXQ1, FRAS1, FREM2, FRG1BP, FRMD5, FRMPD1, FRRS1L, FSIP1, FST, FTSJ3, FUT2BP, FUZ, FXN, FXR1, FYTTD1, FZD2,
FZD6, FZD8, G6PD, GABRQ, GADL1, GALNT16, GALNT5, GAREM1, GARIN5A, GARS1, GATAD2A, GBE1, GBX2, GCHFR, GDPD5, GEN1, GGTA1P, GK5, GLCE, GLIDR, GLIPR1L1, GLMP, GLRA2, GLRA3, GLT8D1,
GLUD2, GLUL, GLYCTK, GNG4, GNG5, GOLM2, GPAT3, GPAT4, GPHRB, GPR107, GPR135, GPR137, GPR150, GPR161, GPR162, GPR173, GPR19, GPR37, GPS1, GPSM1, GRB14, GRIA3, GRSF1, GSDMD, GSTM1,
GSTO2, GSTP1, GTF2A1, GTF3C6, GTPBP3, GUCY1A1, GULP1, H2AC13, H2AC14, H2AC20, H2BC12, H2BC14, H2BC15, H2BC18, H2BC26, H2BC6, H2BP1, H3-3B, H3C13, H4C1, H4C9, HAAO, HACD3, HAND2, HAP1,
HAPLN3, HAS2, HCN3, HDAC4, HDAC7, HDGFL2, HECTD1, HECTD4, HECW2, HENMT1, HERC3, HERPUD1, HERPUD2, HEXA, HEXA-AS1, HEXB, HEXD, HEXIM1, HEXIM2, HIGD2A, HIP1R, HIPK1, HIPK3, HIVEP1, HLA-H,
HLA-L, HMBS, HMGN4, HMSD, HNRNPAB, HNRNPUL2, HNRNPUL2-BSCL2, HOATZ, HOXA6, HOXA9, HOXC10, HOXD9, HS3ST1, HS3ST3B1, HSBP1, HSD17B7, HSD17B7P2, HSPA7, HTR1B, HTR7, HTRA2, HTT, HTT-AS, HYDIN, ICE1,
IDI1, IDNK, IER5, IFI44, IFI44L, IFIH1, IFIT5, IFT172, IFT25, IFT70A, IFT70B, IFT80, IGF1R, IGF2BP3, IGFBP3, IGSF3, IL17D, IL1RAPL1, IL4R, IL6R, ILDR2, ILKAP, IMMT, INAVA, ING1,
INGX, INKA2, INPP1, INPP5E, INSYN2A, INTS8, IP6K1, IPO8, IRAK3, IRF6, IRS2, IRX5, ISL1, ISY1, ISY1-RAB43, ITGA10, ITGA3, ITPA, ITPR2, IVD, JADE2, JAK2, JAK3, JAM2, JAZF1,
JAZF1-AS1, JDP2, JHY, JMY, JOSD1, JTB, KANK3, KAT2B, KAT6A, KAT6B, KAZN, KBTBD11, KBTBD3, KBTBD8, KCNAB2, KCND2, KCNE4, KCNF1, KCNJ8, KCNK6, KCNT2, KCNV1, KCTD11, KCTD16, KCTD20,
KCTD9, KDM4A, KDM6A, KDM8, KHDRBS1, KIAA0040, KIAA0319, KIAA0513, KIAA0586, KIAA1586, KIAA1614, KIF13B, KIF24, KIF6, KIF9-AS1, KLC4, KLF13, KLF16, KLHDC10, KLHL17, KLHL32, KLHL42, KMT5B, KNL1, KPNA3,
KPTN, KRT18, KRT222, LACC1, LACTB, LAGE3, LAMC1, LAMTOR5, LANCL2, LAP3, LAPTM4A, LAPTM4B, LARP1B, LAYN, LBH, LBX2, LCORL, LENG1, LENG8, LENG9, LEPROTL1, LGALSL, LGR4, LHFPL1, LIF,
LIG3, LIN9, LINC00240, LINC00265, LINC00472, LINC00574, LINC00954, LINC01465, LINC02872, LIPG, LIPT2, LIX1L, LMNB1, LMNTD1, LNPEP, LOC100128252, LOC100128292, LOC100128338, LOC100128822, LOC100129387, LOC100129662, LOC100130451, LOC100130557, LOC100130581, LOC100130950,
LOC100131089, LOC100131193, LOC100131289, LOC100131496, LOC100132352, LOC100133315, LOC100133612, LOC100134368, LOC100134713, LOC100144602, LOC100240735, LOC100286793, LOC100286938, LOC100287482, LOC100287616, LOC100288069, LOC100288974, LOC100289561, LOC100302401, LOC100499177, LOC100499467, LOC100505666, LOC100505678, LOC100505681, LOC100505854,
LOC100506033, LOC100506394, LOC100506451, LOC100506474, LOC100506649, LOC100506660, LOC100506686, LOC100506783, LOC100506874, LOC100506930, LOC100507217, LOC100507401, LOC100507421, LOC100507462, LOC100507466, LOC100507557, LOC100507589, LOC100630918, LOC100630923, LOC100652791, LOC143666, LOC145663, LOC150776, LOC151174, LOC152742,
LOC202181, LOC284276, LOC284798, LOC285074, LOC286059, LOC338799, LOC339874, LOC340544, LOC344967, LOC375196, LOC387723, LOC388630, LOC388906, LOC389765, LOC400027, LOC400456, LOC400752, LOC400891, LOC401052, LOC404266, LOC439994, LOC440700, LOC442421, LOC595101, LOC643037,
LOC643387, LOC643733, LOC643770, LOC644554, LOC645513, LOC646762, LOC647323, LOC728084, LOC728392, LOC728613, LOC728723, LOC728819, LOC729234, LOC729678, LOC93622, LOXL3, LPIN3, LPP, LPP-AS2, LRFN4, LRIG3, LRP11, LRRC34, LRRC37A3, LRRC42,
LRRC4C, LRRC61, LRRC71, LRRC8C-DT, LRRCC1, LRRFIP2, LTA4H, LTBP2, LTBP3, LY6E-DT, LY6S-AS1, LYN, LYPD6B, LYRM4, LYSMD2, MACROD1, MACROH2A2, MADD, MAEA, MAFB, MAIP1, MAML1, MANSC1, MAP1S, MAP2K2,
MAP3K1, MAP3K12, MAP3K21, MAP3K3, MAP3K5, MAP3K6, MAP3K9, MAP4, MAP7, MAPDA, MAPK1, MAPK15, MAPK6, MAPKAPK2, MAPKAPK5, MARCHF10, MARCHF4, MARCHF6, MARCHF8, MARCHF9, MARK2P9, MARVELD1, MARVELD2, MAST2, MASTL,
MAT2A, MATN2, MB21D2, MBD3, MBD6, MCFD2, MCM3AP-AS1, MCM6, MCM7, MCOLN3, MDGA1, ME1, MEAF6, MECOM, MED12L, MED13, MED22, MED24, MEGF9, MEIG1, MEIS1, MEMO1, MESP2, METTL2A, METTL8,
MEX3A, MFSD1, MFSD2B, MFSD6, MGC2752, MGC72080, MIA3, MIB1, MICAL1, MICOS13, MIDEAS, MINAR1, MIR1248, MIR125B1, MIR1470, MIR17HG, MIR21, MIR212, MIR2682, MIR3124, MIR3190, MIR3197, MIR330, MIR3613, MIR3655,
MIR3656, MIR3661, MIR3678, MIR3687, MIR3936HG, MIR423, MIR4449, MIR4505, MIR4526, MIR4638, MIR4645, MIR4754, MIR4783, MIR4792, MIR484, MIR638, MIR663A, MIR760, MIR9-2, MIR92B, MIS12, MIS18BP1, MIXL1, MKRN2, MKS1,
MLEC, MLST8, MMP7, MN1, MNT, MOGS, MPHOSPH10, MPHOSPH8, MPV17L, MPZL3, MRI1, MROH8, MRPL11, MRPL28, MRPL4, MRPL45, MRPL57, MRPS12, MRPS28, MRTFA, MSANTD2, MTARC1, MTARC2, MTHFD2L, MTHFS,
MTMR2, MTMR9, MVD, MXI1, MYB, MYCBP2, MYCBPAP, MYL6B, MYO1D, MYO5C, MYORG, N4BP2L1, NAA38, NAGS, NAP1L1, NAP1L4, NAPG, NBPF1, NCAPD2, NCR3LG1, NCS1, NDC1, NDP, NECAB1, NECTIN3,
NEDD4, NEK8, NELFCD, NEMP2, NEURL3, NFATC2, NFE2L2, NFE2L3, NFIA, NFKB1, NHLRC1, NICN1, NICOL1, NID2, NIPAL2, NIPSNAP1, NIPSNAP3A, NKAPL, NKTR, NMB, NME6, NOCT, NOG, NONO, NOP53,
NOPCHAP1, NOS1AP, NOTCH2NLA, NOVA1, NOVA2, NPAS3, NPC1, NPHP3-AS1, NPR1, NPRL2, NPY1R, NR2F6, NRM, NSMAF, NTN4, NTRK3, NUAK1, NUCB2, NUDCD3, NUDT15, NUDT5, NUDT8, NUP153, NUP160, NUP62,
NUS1, OAS3, OBSL1, OCEL1, OCIAD2, OCRL, ODAD2, OGFR, ORAI1, ORC4, OSBP, OTUB2, OTUD1, OTUD3, OTULIN, OXSR1, P2RX4, P2RX5, P2RX5-TAX1BP3, P3H3, P4HTM, PABPC3, PACSIN2, PAGR1, PAICS,
PAIP1, PALS2, PAM, PAN3-AS1, PANK4, PAPOLB, PAQR5, PARD3B, PARP16, PARP9, PARVA, PAX6, PAXBP1-AS1, PAXIP1, PBLD, PBX4, PCBD1, PCDH17, PCDHA3, PCDHGA1, PCDHGA10, PCDHGA3, PCDHGA4, PCDHGA5, PCDHGA6,
PCDHGA7, PCDHGA9, PCDHGB1, PCDHGB3, PCDHGB4, PCDHGB6, PCDHGB7, PCDHGC4, PCGF1, PCNX2, PCOLCE2, PCYOX1, PDCD5, PDCD7, PDE6D, PDE7A, PDE8A, PDXDC1, PEAK1, PEAK3, PEF1, PELO, PELP1, PEMT, PER3,
PES1, PF4, PFDN4, PGBD1, PGBD2, PGGHG, PHLDA3, PHPT1, PHYKPL, PI4K2A, PIEZO1, PIGB, PIGS, PIGU, PIGV, PIP4K2B, PIR, PITPNC1, PKHD1L1, PKIA, PKN3, PLA2R1, PLAA, PLAC9, PLAGL1,
PLBD1, PLCB1, PLCB4, PLCL1, PLEKHA2, PLEKHB2, PLEKHG2, PLEKHO1, PLOD3, PLPP4, PLPP6, PLPPR1, PLXNA4, PLXNC1, PMS2P1, PMS2P5, POC1A, PODN, POLA1, POLG, POLI, POLR2J, POLR2J3, POU2AF3, POU2F2,
POU3F2, POU6F1, PPFIA2, PPFIA3, PPFIBP2, PPIL1, PPIL6, PPM1L, PPP1R12A, PPP1R14A, PPP1R1B, PPP1R3G, PPP1R9A, PPP2CB, PPP2R5A, PPP2R5E, PPP3CC, PPP6R3, PRDM1, PRDM10-DT, PRDM16, PRKAR1B, PRKCA, PRKCE, PRKCH,
PRKD1, PRKG1, PRMT2IP, PRNP, PROS1, PROSER2, PROX1, PRPF3, PRPF40B, PRR15, PRR18, PRR29, PRSS12, PSMA1, PSMA4, PSMB2, PSMB5, PSMD13, PSMD14, PSTPIP2, PTBP1, PTCH2, PTCHD1, PTER, PTGFRN,
PTGR3, PTH2R, PTMA, PTP4A1, PTPMT1, PTPN11, PTPN21, PTPRD, PTS, PUS7, PXK, PYGO1, PYROXD1, QKI, RAB13, RAB18, RAB19, RAB21, RAB27B, RAB39A, RAB3C, RAB40C, RAB42, RAB43, RAD51AP2,
RAET1G, RAET1K, RAI1, RALB, RALGAPA1, RALGAPB, RALY, RANBP1, RANBP3L, RANBP9, RAP2A, RARRES1, RASA1, RASA2, RASEF, RASL11B, RASSF1, RASSF10, RASSF2, RASSF5, RAVER2, RBKS, RBM20, RBMS3, RBP1,
RCOR2, RDH14, RDM1, RELN, REV1, REV3L, RFTN2, RFX8, RGL1, RGMB, RHBDL2, RHEB, RHOB, RHOC, RIBC1, RIIAD1, RIMS2, RIN3, RIPPLY2, RIT2, RITA1, RMND5A, RMST, RNASET2, RND1,
RNF103-CHMP3, RNF138P1, RNF139, RNF146, RNF19B, RNF217-AS1, RNF38, RNF43, RNF5P1, RNU6ATAC, RO60, ROBO2, ROGDI, ROR2, RORB, RPL13, RPL15, RPL23AP53, RPL23AP82, RPL27A, RPP38, RPP38-DT, RPRD1A, RPRD1B, RPRM,
RPS10, RPS10-NUDT3, RPS19, RPS8, RRAGD, RRP7A, RSAD2, RSPO3, RTL8B, RUBCNL, RUNX1T1, RUNX2, RUSC1-AS1, RXFP3, RYBP, S1PR1, S1PR3, SAMD12, SAMD13, SARM1, SAXO2, SCAMP2, SCAMP4, SCAND3, SCCPDH,
SCIN, SCN1B, SCYL2, SCYL3, SDHAF1, SDHAP3, SDK1, SEC11A, SEC11C, SEC22C, SEC24B, SELENOI, SEMA3C, SEMA4B, SEMA6A, SEPTIN7P9, SERF2-C15ORF63, SERHL, SERHL2, SERPINB1, SERTAD4, SESN3, SESTD1, SETD1B, SETD2,
SETD7, SETD9, SETMAR, SFI1, SGF29, SGK3, SGMS2, SGPP1, SH2B1, SH3BGRL, SH3BGRL3, SH3GL2, SH3GLB1, SH3KBP1, SHH, SHISA4, SHOX2, SHROOM2, SIAH1, SIAH2, SIK3, SIMC1, SIRPA, SIRT1, SIX4,
SLC12A2, SLC12A5, SLC16A13, SLC16A2, SLC19A3, SLC22A4, SLC24A3, SLC25A10, SLC25A43, SLC25A51, SLC27A2, SLC2A1, SLC2A14, SLC2A4, SLC35E2B, SLC39A8, SLC41A1, SLC44A1, SLC4A1AP, SLC6A6, SLC71A1, SLC71A2, SLC71A3P, SLC7A8, SLC8A3,
SLC9A8, SLF2, SLIRP-OT1, SLITRK3, SMAD3, SMC3, SMCHD1, SMG6, SMIM13, SMIM19, SMO, SMURF2, SMYD2, SNORA14B, SNORA48, SNORA50C, SNORA64, SNORA65, SNORA78, SNORA7A, SNORA80B, SNORA81, SNORD16, SNORD18A, SNORD25,
SNORD29, SNORD38A, SNORD43, SNORD44, SNORD49B, SNORD54, SNORD60, SNORD61, SNORD68, SNORD75, SNORD80, SNORD95, SNPH, SNRPC, SNRPD3, SNTB1, SNTB2, SNX25, SNX3, SOX12, SOX5, SP1, SP3, SPACA5, SPATA2,
SPATA24, SPATA33, SPCS1, SPDYA, SPEN-AS1, SPMIP4, SPOCD1, SPRED1, SPTSSA, SRP54, SRP9, SRPX, SRSF8, SRXN1, SS18L1, SSH2, ST6GAL1, ST6GAL2, ST7-AS1, ST8SIA5, STAG3L4, STARD4, STARD8, STC2, STK11IP,
STK25, STK32B, STK33, STON1-GTF2A1L, STPG2, STUB1, STX10, STX1B, STX3, STXBP5, SUMO3, SUPT3H, SUSD4, SUSD5, SUZ12P1, SVEP1, SYN1, SYNDIG1, SYNGR2, SYNGR4, SYPL1, SYPL2, SYT14, TACR1, TACR3,
TAF3, TAF4, TAF5L, TAF6, TAF9, TAFAZZIN, TANGO6, TARBP1, TBC1D1, TBC1D14, TBC1D9B, TBX2, TBX6, TCF7L2, TCHP, TCP11L1, TDRP, TERF1, TESMIN, TFAP2E, TGFA, TGFB3, TGFBI, TGIF2-RAB5IF, TGOLN2,
THAP3, THAP4, THAP6, THAP7, THAP7-AS1, THAP8, THEM4, THNSL2, THRB, TIGD3, TIMELESS, TIMM17B, TIMM8A, TIMM9, TLCD5, TLK2, TM2D1, TMEFF1, TMEFF2, TMEM102, TMEM123, TMEM131, TMEM132E-DT, TMEM138, TMEM158,
TMEM164, TMEM17, TMEM181, TMEM185B, TMEM186, TMEM192, TMEM198B, TMEM201, TMEM221, TMEM234, TMEM240, TMEM25, TMEM253, TMEM35B, TMEM42, TMEM53, TMEM62, TMEM63A, TMEM64, TMEM8B, TMEM91, TMTC2, TMTC4, TMUB1, TNFRSF10B,
TNFRSF14, TNFRSF21, TNIK, TNK2, TNRC6A, TNRC6B, TOB2P1, TONSL, TOR1AIP1, TP53INP1, TPD52, TPRA1, TPT1, TPX2, TRAF1, TRAF3IP2-AS1, TRAF5, TRANK1, TRAPPC14, TRAPPC2B, TRAPPC4, TRERF1, TRHDE, TRIM2, TRIM28,
TRIM36, TRMT11, TRMU, TRPC3, TSC22D3, TSGA10, TSHZ2, TSNAXIP1, TSPYL2, TSPYL3, TSR1, TTBK2, TTC23L, TTC32, TTC9, TTLL11, TUBA4B, TUBB6, TUBGCP2, TVP23B, TVP23C, TVP23C-CDRT4, TXLNA, TYW1, TYW1B,
UAP1L1, UBAC2, UBE2B, UBE2E1, UBE2H, UBE2I, UBE2S, UBE2V2, UBE3B, UBE3C, UBLCP1, UBN1, UBN2, UBR5, UBTF, UBXN2A, UBXN2B, UGT8, ULK1, UMPS, UNC45A, UNC80, UNK, UPF2, UPP1,
UQCRH, USP34, VAMP3, VAMP4, VCAM1, VDAC1, VIM, VLDLR, VMA22, VPS36, VPS37C, VPS4A, VPS9D1, VSTM5, VTI1B, VWA1, WASH2P, WASHC2A, WBP1, WBP4, WDR17, WDR26, WDR70, WHAMMP2, WIPF1,
WNT2, WSCD1, WWC2, WWC2-AS2, XKR5, XKR6, YAE1, YAP1, YBX1, YIPF6, YJU2, YPEL2, YWHAH-AS1, YWHAQ, ZBBX, ZBED3, ZBTB16, ZBTB20, ZBTB37, ZBTB4, ZBTB44, ZC3HAV1L, ZCCHC14, ZCCHC2, ZCWPW1,
ZDBF2, ZDHHC14, ZDHHC21, ZFAND1, ZFAND3, ZFP41, ZFP69, ZFR, ZFTA, ZFX, ZFYVE9, ZHX2, ZIC4, ZIK1, ZKSCAN5, ZMAT1, ZMAT4, ZMYND11, ZMYND12, ZNF140, ZNF16, ZNF165, ZNF2, ZNF200, ZNF22,
ZNF239, ZNF25, ZNF257, ZNF264, ZNF276, ZNF286A, ZNF286B, ZNF318, ZNF319, ZNF322, ZNF324, ZNF335, ZNF33B, ZNF354B, ZNF354C, ZNF365, ZNF391, ZNF396, ZNF41, ZNF414, ZNF417, ZNF428, ZNF431, ZNF432, ZNF440,
ZNF446, ZNF467, ZNF491, ZNF510, ZNF514, ZNF518B, ZNF524, ZNF544, ZNF547, ZNF568, ZNF570, ZNF574, ZNF581, ZNF582, ZNF587, ZNF613, ZNF620, ZNF628, ZNF629, ZNF630, ZNF641, ZNF652, ZNF658, ZNF660, ZNF688,
ZNF689, ZNF69, ZNF697, ZNF700, ZNF702P, ZNF711, ZNF717, ZNF74, ZNF740, ZNF763, ZNF764, ZNF771, ZNF773, ZNF775, ZNF777, ZNF782, ZNF784, ZNF787, ZNF792, ZNF804A, ZNF804B, ZNF815P, ZNF829, ZNF843, ZNF844,
ZNF862, ZNF879, ZNF883, ZNHIT1, ZNRF2P1, ZNRF2P2, ZRANB3, ZSCAN12P1, ZSCAN31, ZSWIM2, ZSWIM4, ZSWIM6, ZXDA, ZXDB, ZYG11A
